Gene list: Dent disease 1
Species: Homo sapiens
Database: Enrichr library Rare Diseases AutoRIF ARCHS4 Predictions
Set type: genes associated with a disease
Resource: https://amp.pharm.mssm.edu/geneshot/

Genes (200):
FUT3, PLEKHS1, FAM216B, SNTN, NHSL3, MUC4, DRC7, LRP11, DUOXA1, SPAG6, ST14, CLDN4, SERINC2, WFDC2, CD164L2, PLXNB2, TMEM190, ALDH3B1, PRSS8, FXYD3, MS4A8, LRRC10B, MAL2, GALNT3, AQP3,
CDH1, HDC, RP11-1396O13.2, TSPAN15, VWA3B, GAS2L2, ANXA4, C9orf152, B4GALNT3, EPB41L4B, EPHX1, CEACAM7, CYP4B1, SLC44A4, DNAH2, DNAH5, CLDN7, DDR1, MARCHF10, GSTA2, EPCAM, WFDC6, CAPN9, KIAA1671, CCDC17,
TMC4, DNAI1, DRC1, CFAP73, C11orf97, LRRC71, NWD1, CCDC33, SPATA18, DTHD1, BPIFB1, CLDN23, MYH14, WDR38, FHAD1, TJP3, PRR15, CAPSL, JUP, TMEM54, ADH1C, GGT6, PRR15L, VSIG2, APOBEC4,
CMTM4, C1orf87, CIBAR2, BAIAP2L1, RSPH4A, TSPAN1, MUC15, CFAP90, CTNND1, TPPP3, CDS1, CFAP43, DSG2, DNAH3, CLIC6, CD9, RP11-467J12.4, GSTA1, CR392000.1, DNAH10, CRACDL, F11R, FAM81B, DNAH9, MYO5B,
DRC3, CLDN3, CFAP57, DNAAF1, NHLRC4, TACSTD2, EPS8L2, TUBA4B, IRF6, CEACAM6, CEACAM5, LRRC46, CLDN8, DNAH12, CXCL17, TFCP2L1, ST6GALNAC1, ERBB3, ODAD1, CDC50B, TEKT1, CCDC187, CFAP100, ECT2L, CGN,
UBXN10, DCDC2B, PRSS22, AQP5, SCGB3A1, TMT1A, FANK1, SPEF1, B3GNT3, DHRS9, CCDC190, ATP8B1, MUC20, CFAP45, CDHR3, AGR3, MAPK15, ELF3, FAM3D, LDLRAD1, MST1R, CFAP46, ZMYND10, PRDX5, SAXO2,
CLXN, MUC1, SLC22A23, LRRC23, PIGR, DNAAF3, KLF5, CYP2F1, CFAP141, CYB561, CACNG6, ATP2C2, CNGA4, ROPN1L, MSMB, CAPN5, C11orf16, ADH7, MYO1D, PLEKHG7, CFAP70, CELSR1, EPS8L1, SACK1E, CTNNA1,
DNAI2, CLMN, TFF3, CIMIP1, CAPS, RAB25, EHF, CFAP157, SLC4A4, CFAP65, VN1R110P, SPINT1, TSPAN8, HSD11B2, BICDL2, SCGB1A1, CCDC78, RSPH1, TEKT4, CROCC2, LOC102723475, FOXJ1, SLC26A3, CFAP126, TUBB4B
